# Thiotepa

Organism: Homo sapiens
Source: Harmonizome dataset CTD Gene-Chemical Interactions
Set type: chemical
Association: gene-chemical associations by manual literature curation
Measurement: association by literature curation

Genes (23):
- CASP3 (caspase 3)
- PARP1 (poly(ADP-ribose) polymerase 1)
- ABCC1 (ATP binding cassette subfamily C member 1 (ABCC1 blood group))
- HBG2 (hemoglobin subunit gamma 2)
- APEX1 (apurinic/apyrimidinic endodeoxyribonuclease 1)
- ERBB2 (erb-b2 receptor tyrosine kinase 2)
- BAD (BCL2 associated agonist of cell death)
- BCHE (butyrylcholinesterase)
- CYP2B6 (cytochrome P450 family 2 subfamily B member 6)
- ALDH1A1 (aldehyde dehydrogenase 1 family member A1)
- BAX (BCL2 associated X, apoptosis regulator)
- CYP3A5 (cytochrome P450 family 3 subfamily A member 5)
- GSTA1 (glutathione S-transferase alpha 1)
- BCL2 (BCL2 apoptosis regulator)
- BAK1 (BCL2 antagonist/killer 1)
- DCN (decorin)
- OGG1 (8-oxoguanine DNA glycosylase)
- ALDH3A1 (aldehyde dehydrogenase 3 family member A1)
- GSTP1 (glutathione S-transferase pi 1)
- BCL2L1 (BCL2 like 1)
- TGFB1 (transforming growth factor beta 1)
- CYP3A4 (cytochrome P450 family 3 subfamily A member 4)
- YWHAQ (tyrosine 3-monooxygenase/tryptophan 5-monooxygenase activation protein theta)

Link: http://ctdbase.org/detail.go?type=chem&acc=D013852
